Life stage: 497 min post first-cleavage Ce
Species: Caenorhabditis elegans
Database: WormBase development annotations
Description: The time period encompassing the 497th minute post first cleavage at 20 Centigrade with respect to Sulston's lineage tree.
Identifier: WBls:0000608
Parent terms: is a occurrent; is a C. elegans life stage occurring during 2-fold embryo; part of 2-fold embryo Ce

Genes expressed at this stage: WBPaper00040986 (56):
alr-1, ama-1, attf-4, C25D7.10, C50F7.5, cdc-5L, ceh-16, ceh-21, ceh-41, ceh-43, ceh-6, cep-1, cnd-1, dhhc-10, die-1, dsl-1, egl-27, egl-5, elt-1, elt-6, eor-1, F21D5.9, fkh-4, gadr-1, ges-1,
glp-1, lin-26, lin-39, lsy-27, mab-5, madf-10, mnm-2, moe-3, myrf-2, nfyb-1, nhr-171, nhr-23, nhr-25, nhr-49, nhr-68, nhr-69, pal-1, pgp-3, pha-4, R144.3, rad-54.L2, rbm-26, saeg-2, sdz-28, sup-37,
swsn-7, tbx-8, tps-2, ttx-3, unc-130, zip-8
